# daunorubicin

Organism: Homo sapiens
Source: Enrichr library DSigDB
Set type: genes related to a drug: targets, kinase assay hits, perturbation signatures and literature links
Resource: http://tanlab.ucdenver.edu/DSigDB/DSigDBv1.0/

Genes (30):
- USP1 (ubiquitin specific peptidase 1)
- VDR (vitamin D receptor)
- RECQL (RecQ like helicase)
- CYP19A1 (cytochrome P450 family 19 subfamily A member 1)
- BLM (BLM RecQ like helicase)
- STK33 (serine/threonine kinase 33)
- HDAC6 (histone deacetylase 6)
- ATAD5 (ATPase family AAA domain containing 5)
- POLK (DNA polymerase kappa)
- TOP1 (DNA topoisomerase I)
- MAPT (microtubule associated protein tau)
- TDP1 (tyrosyl-DNA phosphodiesterase 1)
- CBFB (core-binding factor subunit beta)
- CYP1A2 (cytochrome P450 family 1 subfamily A member 2)
- PPARG (peroxisome proliferator activated receptor gamma)
- KDM4E (lysine demethylase 4E)
- ESR1 (estrogen receptor 1)
- PPARD (peroxisome proliferator activated receptor delta)
- GNAI1 (G protein subunit alpha i1)
- NR1H4 (nuclear receptor subfamily 1 group H member 4)
- HTT (huntingtin)
- TOP2A (DNA topoisomerase II alpha)
- NR3C1 (nuclear receptor subfamily 3 group C member 1)
- TP53 (tumor protein p53)
- AR (androgen receptor)
- APEX1 (apurinic/apyrimidinic endodeoxyribonuclease 1)
- RGS12 (regulator of G protein signaling 12)
- RUNX1 (RUNX family transcription factor 1)
- EHMT2 (euchromatic histone lysine methyltransferase 2)
- THRB (thyroid hormone receptor beta)
